Organism: Homo sapiens
Source: Harmonizome dataset Pathway Commons Protein-Protein Interactions
Set type: interacting protein
Association: protein-protein associations from low-throughput or high-throughput protein-protein interaction data
Measurement: association by data aggregation

Genes (1604):
H1-6, SARS1, HP1BP3, EIF3C, AK2, RPS27, MAP1B, TMED7, FLG2, ATL3, SRI, ITGA5, ADK, RNPS1, KRT77, TOP2A, YBEY, RPL15, BRIX1, SLC25A3, CDK4, CCT4, COPB1, MRTO4, NDUFS1,
GBP1, EIF3E, ARL2, PIK3AP1, ACTN1, ARG1, LARS1, CCDC85C, PRDX2, DRP2, DDA1, KRT35, RARS1, ATG3, GNAL, EIF4G2, RFC1, IGHG1, PSMA4, PIH1D1, LDHA, CUL3, NSUN2, HSP90AA1, U2SURP,
SERBP1, EEF1A1, RASSF9, PSMB6, TICAM2, NDUFA2, DHX9, PRDX6, DRG1, NMT2, DPF2, UQCRC2, PTPN12, NOP56, LCP1, MRPL19, GNL3, GTF2B, HNRNPDL, NAPEPLD, SAFB2, CSDE1, FSCN1, PDCD6, SH3PXD2A,
DCTN2, GAB1, ARHGAP12, ERLIN2, CLMN, PGAM2, HNRNPH3, STAU2, PPP1CA, KDM1A, PRPF6, EIF3F, CCT8, YWHAG, DBN1, MRPS28, DLAT, PRKACB, TTC9C, SNRPF, COPS5, NQO1, CDCA2, SRSF9, PPP1R15B,
SMC1A, SRSF3, NOM1, POLR2H, AKR7A2, UBE2L3, HMGB1, HDAC6, ANKRD17, CORO7, MMP2, XPO4, ATP5F1B, INSYN1, DAZAP1, RPL10A, RASSF1, EIF5A, RSL1D1, FDFT1, ATP5F1C, RPL14, PCBP2, PPP1R8, FARSB,
NIP7, RPL38, RIPK3, H2BC21, PPA1, AFG3L2, MRPL43, SET, PRMT1, KDM4D, PTOV1, ALDH1L2, NUAK1, MTPN, YWHAH, CUL4A, PTPN23, HNRNPH1, NOP2, SRP14, TNRC6B, DYNLL1, PSMD9, PSMD2, YARS1,
RNMT, SRRT, RPL13A, DDX17, NUP188, ENO1, PDIA6, DOK1, APP, RPS25, PTK2B, ATAD3C, IRGQ, EIF2A, RNF19B, RUVBL1, CPSF1, HSP90AB2P, BRCA1, PAIP2, SRSF4, TFG, SLC25A6, MPP2, DDX20,
KCTD17, HLA-B, OTULINL, ILF2, YBX3, RPS11, SH3RF2, SRSF10, ZNF510, IPO7, FOXK1, MBNL1, KIF5B, IL3RA, LMNA, GNA13, HEATR3, CDK3, RPL7, WIPF1, HNRNPR, GRWD1, MAPRE1, DHX30, HDAC8,
PRMT5, POLR2C, HSPA7, EXOSC4, XPOT, MAP1LC3B, POLD1, GNAT3, PARD3, EEF1B2, ANXA1, RPS9, CSNK2A1, BEND5, SKIC8, RPL24, LLGL1, SFPQ, EWSR1, TCP1, TRIM11, DHX57, PHC1, PSMC3, RASSF5,
UBE3C, VAMP8, SCYL1, ELP4, EIF6, EIF4A3, AP2B1, CBS, CLTA, DNM1, BCL2, NUDT21, GART, AGO3, PFN1, CYRIA, FAM151B, DSG4, SURF4, RPS24, LYPLA2, OGDH, CCNB1, MAMDC2, SHC1,
SEC23A, RPL18A, PURA, EIF4E, PSMC5, WIPF2, IGF2R, TUBA1C, BUB3, FLOT1, PRPF39, RPL7A, IKBIP, HSD17B10, MAP1LC3A, TBC1D19, NAT10, PIN1, IQSEC1, CNOT11, DNM3, EXOC5, SFRP1, RPL13, RPL5,
PSMB1, ZNF638, RBM3, USP7, SRRM2, PPP1CB, PSMD13, DYNC1H1, RPL17, MOV10, CLIC1, ATP6V1A, RPL12, DNAAF10, FUS, IKBKG, SEC24B, DHX16, PARP1, PSMA1, YWHAE, RPL28, SMARCB1, TUFM, LYPLA1,
U2AF2, NRBP1, TRIP13, RPS21, KMT2E, PCBP3, PCBP1, CBX3, H1-4, RAP2B, DHCR7, RPLP2, THOC6, OBSL1, SMARCC1, KRT14, SRPX, UBA52, WWP2, GABARAPL2, FNTA, PSMA5, SCRIB, PUF60, TUBAL3,
MARS1, PHB1, TLN1, UBC, DDX39B, NCKAP1, PSMD12, CAPNS1, NEK1, TMED10, PGAM5, XRCC5, RORC, ATXN2L, FLNB, CYCS, EIF4EBP3, ARHGAP20, VAMP3, RUVBL2, RPL6, CALR, ALDOA, PRDX4, IMMT,
RAB5C, SNRNP27, C1QA, TUBA4A, RAB3GAP2, KYAT3, CEP126, FGD6, SP3, RALY, PSMA7, RPS28, ATP1A1, TUBA3C, MTHFD1L, EIF4G1, AIMP2, PHGDH, IQCB1, HERC2, QKI, SEC61A1, TMED2, KLHL12, ANAPC1,
G3BP1, HSP90AA2P, TUT4, DHX8, SCCPDH, TRAP1, CPSF6, RPF2, TRIM28, RPL31, PUM1, MRPS14, TUBB4A, DDX24, H1-10, RB1, DHX36, DOCK8, SUPT4H1, SNRPG, TP53, CNOT3, ACTR3, ACOT8, YWHAB,
FRS2, KIF18A, CAD, MYBBP1A, MRPS35, EDC4, POLR2A, MCCC2, TEX10, WIPF3, CRKL, TUBA1A, KCTD12, KRT13, EIF2S1, PPP2R2A, LSM3, PABPN1, SPOCD1, SKP1, RPS6KA2, RPL8, RASSF8, HNRNPU, INPPL1,
UBAP2L, KRT9, HSPA6, RPS6KA1, TFRC, SOS2, EIF4G3, FARSA, NCSTN, FAF1, STBD1, KRT6C, RPS16, NCOR1, EBNA1BP2, PPP1R7, IPO9, POLR2E, RBM4B, PPP2R1A, MYL6, PRKCZ, HARS1, RPSA, MYCBP,
PIK3C2B, MAP7D1, NXF1, NUP50, TUBB2A, LRRC59, MTAP, VCP, RCN2, RPS2, ARAP1, RAB11FIP5, SNAP29, HDAC1, AARS1, VAPA, LSM2, USF2, FAU, RPS4X, RANBP1, PKM, GLO1, KRT31, SDHB,
DNAJC7, MDH2, PKP1, SF3B3, ZNF24, PABPC4, COA6, RO60, GNB1L, MTA2, PTPRJ, GSK3B, TGM3, PPIH, SHANK3, LMNB1, FBL, KBTBD6, CAPN2, PPP1R9A, NPM1, DDX1, EEF1A2, RPS20, PPIA,
YES1, SDCBP, STAMBP, DVL1, UBR4, GAREM2, KRT80, PPP1R16A, GRK2, ANK2, PPP1R11, NIBAN1, MCM6, OPLAH, IMPDH2, TMPO, HNRNPH2, HBG2, PPM1B, CNOT10, WDR82, DNAJA2, PSME3, MYCBP2, CHMP2A,
ATXN10, CAPZA1, GNA12, PABPC3, SF3B1, RAN, ACTC1, NEDD8, ACTB, SAPCD2, HSPA8, EIF3H, EPS15, SF3B4, AZGP1, EIF3B, SRSF7, NUCLEOLIN, TOP2B, CIAO2B, ATP1A3, IDH1, PGGT1B, RFC2, AGO1,
NEK9, CHTOP, AHSA1, WDR77, TYMS, H1-5, IFTAP, RBM12B, ODR4, TUBB6, PIAS1, HBA2, KRT2, MRPL12, TLX3, IGF2BP2, RAVER1, SMAD6, SMURF2, SRSF2, SDR39U1, CLGN, WDR44, HSPA1L, PRPF8,
PCMT1, KRT19, NISCH, SLC25A4, DDX6, ASAP2, CSTA, PGAM4, FOXK2, BAG6, ACTBL2, PPA2, DDX5, PRH2, RPS18, CTSA, SQOR, VPS35, PABPC1, SPATC1L, PSMD7, SEC24C, F8, TNPO2, CUL9,
PWP1, EGFR, USP9X, RPS23, DYNC1LI2, CSE1L, APOE, KIDINS220, RAF1, SERPINH1, KPNB1, SUMO2, AGL, NCOA5, HMGN1, YAE1, RPL35A, SEC24A, DSP, RBM15, NOP53, NAP1L4, PPP1R18, FBXL2, MTHFD1,
EPN1, DSG1, HAT1, TRIM41, TNPO1, KRT8, SND1, RPS27L, AKAP11, AIFM1, STAU1, PRKDC, FLNA, M6PR, TOMM34, ALAD, LRRC15, MRPL17, DUT, TARDBP, GMPPA, ANKRD42, RPS3, GCN1, PSMD1,
ALB, GNAI2, NCKAP1L, CAT, EIF3A, ENO2, KRT82, GMDS, RPL27A, THRAP3, LPCAT1, GTPBP4, STX3, PTGES3, XRN2, RAC2, EEF1G, PPP2R2B, TCOF1, TOX4, RCC1, FUBP1, HNRNPM, UBA5, YLPM1,
DECR1, MKI67, TBC1D2B, RPL19, ACTG2, RPS10, RPL10, CARS1, HDAC9, PAXIP1, RASSF7, CARD9, ARFGEF2, AGO2, IQGAP2, CTPS2, DDB1, CLTCL1, POLDIP2, ASH2L, CTTN, ADISSP, ACTA2, ELAVL1, H1-0,
HNRNPAB, CTPS1, H3-4, WDR5, MAP4K5, MAP4K3, SPTBN1, KRT10, PCBD1, ZCCHC8, LEO1, TOR1AIP1, MYO1F, CCT5, MCM3, TTLL12, SRSF6, CAMK2D, SHOC2, SLC3A2, GSTZ1, MRPS23, HSPA1B, SNRPE, RBM14,
ZNF207, TGFBR1, DNAJC9, GOLGA7, STK3, CNOT1, ATG16L1, RPTN, MACF1, ERRFI1, SRPRA, ATP2B1, ATP2B3, AIMP1, DNAJC10, URI1, ACP1, XPO7, SH3PXD2B, ERBIN, SAFB, DHCR24, HSPA9, CTSD, SNRPC,
RPL37A, ATP2A1, TAB1, STARD9, DKC1, ABT1, MAX, CMAS, PRKAA1, RPS7, PHACTR4, HNRNPUL2, VTA1, GMPS, DACT1, TSLIG3A, EPS15L1, APIP, RPS5, FUBP3, DDOST, MDM4, TMED9, LGMN, GPC6,
HSPB1, MAPK1, RRS1, VAV3, CPVL, CCAR1, CSTB, KHSRP, DENND3, H4C6, RPL10L, GAB2, MCM5, HNRNPF, PIK3CA, HUNK, ATP2A3, TUBB1, POFUT2, LBR, NOMO1, ATM, MAT2A, SNRNP200, XPO5,
BCKDHA, TLX1, NAA38, RPL22, CDC5L, VAMP2, JAK2, H2BC13, KAT2B, CAPN1, C9orf50, SLC1A5, IARS1, ZNF318, NIPSNAP2, RBM15B, MOGS, SUN2, TAGLN2, PSPC1, INS, LMTK2, FAR1, DYRK4, MACROD1,
DYNLT4, HUWE1, HDAC10, ACAD8, CKB, PRPF19, AMPD1, STAM, RTCB, GARS1, GIT1, PYCR1, PFDN6, KIF5C, FKBP8, RNH1, FLNC, SERPINB8, CSTF3, MSH6, CHD4, GAPDH, H1-3, ASAP1, PGK1,
HNRNPA3, CBLB, STAT3, COLGALT1, TNS1, PLS3, SLC25A12, AP2A1, EIF3K, RFC5, SKIC3, HIP1, SEC23B, ESPL1, KRT27, AGPAT5, NUP155, ABCD1, DICER1, C1QBP, SRSF5, TMC1, DNM1L, GAREM1, POLR1A,
HIP1R, MYL12A, EEF2, KEAP1, IPO5, PICALM, RPL3, MEMO1, IST1, GRK3, PHF5A, VDAC2, SNX3, LARP1, SCFD2, U2AF1, PRPH, STK4, ARFGEF1, SMARCC2, SNX18, MYL4, MAP3K3, ERLIN1, NUP88,
LMAN2, ATAD3A, CKAP4, HNRNPUL1, TTYH2, CYP2C8, SCAMP3, TP53BP2, CAND1, TUBB8, LRRC47, CHMP4B, AGFG1, ITGA4, PRDX3, ATP2B2, CANX, SMCHD1, TIA1, FBXO6, TCERG1, CDC34, MYH10, TTN, ETF1,
GPI, ESYT1, NEDD4, UNC80, CDKN2A, ITCH, RPL29, NUP214, CSK, RPS6KA3, KNL1, EEF1E1, RPRD2, TSR1, CDKN1B, TPI1, CPSF7, BHLHE40, NCOA7, KLC1, HNRNPL, ACAT1, ARHGEF7, PRR16, EIF5AL1,
CPT1A, PSMC4, EXOSC3, NFKB1, DOCK7, CDK1, TEC, MYO16, MYH14, CLTC, HSP90AB4P, G3BP2, ASNS, PSMD11, AHCY, ACTR2, PRKCD, CAP1, CPAP, MAP4K4, COPE, CDSN, TPRN, VANGL1, PRKAG1,
KRT33B, PPP1R3D, LMTK1, RBM28, PRRC2C, GFPT2, BCR, UBR5, NUP210, UBA7, KIF5A, RFC4, GM2A, CALM1, USP11, PSMC6, ZC3H4, LUC7L2, KRT78, HSPA5, PFKP, FAM91A1, RPL35, H2AZ2, PRPF38B,
LATS1, H1-2, SF1, PDIA3, PIK3R1, RPS14, PRDX1, S100A9, HSPH1, NIPSNAP1, SMARCA5, ACLY, RCBTB1, CCND3, ADAR, GPC4, SIN3B, MSH2, GSTK1, ACSM3, SMARCA4, SNRPD3, PDRG1, TRA2A, TSG101,
SLK, PPP1R1B, RRP1, S100A7, PFDN2, PPP1R2, SLC25A13, ENKD1, SMG6, RPL4, HNRNPA0, ARCN1, FTSJ3, TSR2, AP1B1, PFKL, GANAB, CYFIP2, TEFM, SEC61B, TBC1D15, FTL, IFRD1, ERH, AP3B1,
ALDH18A1, C8orf33, RPL32, RAE1, RCC2, MYH9, CORO1C, AKT1, KIF2C, SRSF11, NEK2, CNN3, TPP1, UCK2, OGDHL, VSIG8, BCAS2, FTO, CIZ1, WASHC5, RANBP9, HNRNPA1, KRT1, HNRNPA2B1, ARPC4,
IQGAP1, TARS1, SERPINB3, CCDC85B, KRT3, RPL23, ANXA2, PPP2CA, RBM4, MYO18A, NUP205, TAF15, CD2AP, GSTP1, APOBEC3B, PPP1R15A, MTREX, PPP1R13L, SERPINB4, DNAAF4, PAICS, EEF1D, NME1, PDCD6IP, ATP2B4,
SAXO4, HNRNPCL1, EPRS1, YTHDF2, CUL1, TMED1, YWHAZ, SNAP23, PFN2, LDHB, ATAD1, PLCG1, ADAMTSL4, PLEC, GTF2I, IKBKB, RPL26, APEH, BCL2L1, HSPA4, HNRNPK, NQO2, SSBP1, RBM39, CUL4B,
RPN1, RPL26L1, DLD, S100A8, PPP1R13B, PLAA, PPP1R14B, COPA, RNPEP, RANBP6, FLCN, SNRPD1, DAP3, WBP2, SYNJ1, PCNA, IRS2, DHX15, CDK2, COXFA4, ATP5F1A, EIF3L, RPS19, CBL, DYNC1LI1,
SFXN3, EIF2AK2, PPP1R10, HNRNPC, TFAM, RPLP1, ACACA, NCBP1, ZNF346, SYK, COPG2, PSMA6, RANBP2, HACD3, EXOSC2, TRIM45, NACA, ALYREF, DNAJA1, ZWILCH, SLAIN2, SNRPD2, RPL27, CSRNP1, RPL7L1,
HBE1, ARHGAP4, IGF2BP1, RACK1, YWHAQ, MCM2, BAG4, PSMB5, BLVRB, HBZ, MIF, WDR62, ATP6V1G2, BASP1, STAG2, KRT16, TXN, ERGIC3, RBBP4, PRKACA, GABARAP, KARS1, PPP3CB, MCM4, SAMHD1,
XPNPEP3, TMEM160, HADHB, RPA2, SOS1, TECR, MSN, FYCO1, ATP6V1B2, ANP32A, MRPS22, DLST, SNRPA1, FXYD6, PPT1, VCAM1, SH3BP1, STMN1, DCAF1, SIRPA, SART3, NONO, TIAL1, AURKA, HSD17B4,
SLIRP, KRT6A, TEX36, SIRT7, ATP6V1H, PPP1R9B, DIAPH1, HSP90B1, PDHB, CCNA2, RPL23A, SYNCRIP, NRDC, RBBP6, GSTM5, UTP18, TCEAL1, RPL30, USP15, VDR, GAR1, ARNT, SNU13, KRT76, BTBD10,
MARCKS, MACROH2A1, PLRG1, TGM1, ITGB1, NBR1, ACTN3, TRAF3, MAP1A, PTPN11, CHI3L1, HADHA, NAP1L1, UBA1, ZMPSTE24, TUBB4B, YBX1, NEFL, XPO1, DGAT2L7P, WDR36, ATP5ME, STIP1, FLG, SPINDOC,
LPCAT2, COASY, LYAR, RPS15A, TUBB3, SLC25A5, GNAO1, FASN, USF1, COPG1, EIF4A2, CDC37, SH2D5, RADIL, RBM34, BCL2L2-PABPN1, VARS1, KRT5, CSNK1A1, SNRNP70, ANP32B, WWP1, LGALS3BP, KRT85, HEATR1,
CYRIB, PLOD1, ELMO2, NTPCR, ATG7, ITSN2, HSPE1, SPTAN1, MAP4, RRP1B, RPL11, GP1BB, PEF1, HPRT1, HGS, BZW2, RPA3, RBMXL2, BABAM2, ZFYVE9, ESR1, ALDH2, ESYT2, CBR3, GFAP,
EFTUD2, WASL, EIF4A1, ALDH3A2, ATP1A4, PLS1, ILKAP, AGER, DNMT1, TPR, SAR1B, KRT18, DOCK4, CHCHD2, NUDT16L1, GTF3C3, YTHDC2, RYR2, ALDH1B1, VIM, SEC63, AAMP, NASP, GNAS, SUMO1,
MCM7, RPS3A, ANKFY1, AFDN, DOK7, RPS8, KCTD20, HSPD1, KHDRBS1, IRS1, PRKAR2A, ATG4B, LRPPRC, EXOSC10, PRKRA, DNM2, TARBP2, ITGB2, SRSF1, H2AC4, NSF, ANKHD1, SSR4, ATG4A, H2AJ,
SLC7A5, PRR4, CCT2, DARS1, SNRPB, PES1, CHCHD3, VAMP1, DDX41, BYSL, SIAH1, PPP1R35, DDX21, GLA, PSMD14, RTRAF, RBM22, C18orf32, CCT6A, PDHA1, CTSH, DOCK5, PSMD6, CSNK2B, GGH,
UBE2NL, KCNH2, LTV1, DPYSL2, GLB1L, IGF2BP3, KIRREL1, ATP5PO, CAPZB, HCFC1, TRIM21, FAF2, RAB35, NSMAF, MYO1C, H1-1, DYNC1I2, SQSTM1, ATP2A2, PDE6B, RIF1, SPRR2E, ACTN2, ZDBF2, DDX27,
HSP90AB1, CNST, KTN1, SSB, XRCC4, LIN7A, ACTG1, KCMF1, B3GNT1, PLOD3, IRS4, STRAP, DDX3X, NKRF, KPNA2, PPID, USP34, GRB2, ATP1A2, PMVK, TRAF6, AAK1, RPS6, PYGL, P4HB,
PDXK, SGCE, ARHGEF2, CCT3, STXBP2, RRM1, CAPRIN1, KRT71, HSPA2, HNRNPD, RPAP3, ZNF667, RPS13, SNRPA, TTBK2, PTBP1, PIK3R3, EIF3M, FNIP1, CCDC124, SHMT1, PTPN18, SNAP25, SIAH2, MYO1E,
CCNB2, JUP, CDK9, PPIL1, GRSF1, RPL18, GGCT, BMPR2, CCND1, ILF3, IPO8, CYFIP1, A2ML1, MDN1, DEAF1, RPL21, PIK3R2, TOPBP1, ZNF326, PPP1R3C, HMGB2, OAT, GFPT1, TIMM50, EXOSC9,
PGAM1, TACC2, UBE2M, RPA1, NCAPG, LRRC8C, ZC3HAV1L, RPS12, TOP1, BIRC5, DDX18, CARM1, LANCL1, EIF3I, NUP93, ZRANB2, SLC16A1, NUDT1, PSMA3, UPF1, EIF5A2, PSTPIP2, EIF3CL, HSP90AA4P, DVL2,
STRBP, WDFY3, ARPC3, RPLP0, HBG1, PIK3CB, BCLAF1, RPL36, VSTM4, RPS17, SCAP, DIMT1, SDHA, PEBP1, HSDL2, MATR3, HSPA4L, GUCY2F, MAP1S, WDR6, PPP2CB, ATP4A, PLIN1, PPP5C, CLINT1,
TUBB, SLC25A24, RAC1, PHB2, KRT24, WDR48, CCT7, PLIN3, PRPF3, GALK1, CSRP1, OLA1, ESD, PACS1, RPS26, POLR1F, XRCC6, GNAI3, MYO1B, RBMX, ACTN4, EXOSC1, DVL3, KRCC1, APRT,
CIRBP, IDH2, SRP9, QARS, CFL1, TOLLIP, COPB2, MRPS11, EEF1A1P5, SF3A1, KRT6B, UBE2O, PTMA, EIF3D, EIF4H, HYOU1, PRKCI, PRICKLE3, UBB, CSNK2A2, NOC3L, RPL34, H2BC15, KRT75, HMGA1,
TMEM120A, WBP11, INSR, PSMD3

Set: PPP1CC
protein phosphatase 1, catalytic subunit, gamma isozyme. The protein encoded by this gene belongs to the protein phosphatase family, PP1 subfamily. PP1 is an ubiquitous serine/threonine phosphatase that regulates many cellular processes, including cell division. It is expressed in mammalian cells as three closely related isoforms, alpha, beta/delta and gamma, which have distinct localization patterns. This gene encodes the gamma isozyme. Alternatively spliced transcript variants encoding different isoforms have been found for this gene. [provided by RefSeq, Oct 2011] (NCBI Entrez Gene Database, 5501)
Link: http://www.ncbi.nlm.nih.gov/gene/5501
